Organism: Homo sapiens
Source: Enrichr library Rummagene transcription factors
Set type: gene sets mined from supplementary tables of open-access papers
Resource: https://rummagene.com/

Genes (221):
CTSL, AIF1, PTGS2, NFKBIA, S100A11, CCL2, WDR74, SERPINB2, VIM, MPEG1, GLRX, PILRB, MMP14, NBEAL1, TIMP1, LGMN, RPL22, CXCL6, NINJ1, IL1RN, JAML, VAMP8, MNDA, SLC39A8, WTAP,
TNIP1, HLA-DRB1, MCEMP1, EBI3, RPS11, FCN1, MT1X, RPS23, PFKFB3, PTGES, APRT, NAMPT, CALM2, LILRA1, GAPDH, CD59, RNASE6, TGFBI, CCL18, CXCL5, RPS13, GPR84, CD63, BCL2A1, CD36,
BASP1, CCL20, NKG7, H2AC18, LILRB5, ATP5MC2, LST1, IER3, TMSB4X, SLC25A37, ITM2B, MMP9, SERPINA1, TXN, PFDN5, COTL1, HLA-DRA, TREM1, RNASE1, CCL3L3, METTL9, EREG, IL7R, RPS12, SOCS3,
CLEC7A, RPL27A, CCL3, CSTB, IER2, IL1B, CEBPB, IL6, RPL32, LYZ, GPX1, RPS24, RPL34, MAP1LC3A, SERF2, RPLP2, CD300E, RPL26L1, PDE4DIP, ANXA1, NDUFB2, TNFRSF1B, CTSS, LYN, CTSC,
BLVRB, CLEC4E, RPL36A, SRGN, MT2A, CCL4L1, RPL10A, IDO1, SOD2, RPL23A, RPL17, HLA-DRB5, LILRA3, HLA-DQA1, TNFAIP6, PYHIN1, HCK, VCAN, FCN2, HCST, PPBP, RPL13, RPL18A, HLA-DQA2, ITGB8,
CTSV, ACP5, FPR3, FUCA1, RPL21, CST3, POLR2L, RETN, GSTP1, CYP1B1, S100A4, ATP13A3, CD74, VMO1, FCER1G, HLA-DRB4, MYL12A, GSTO1, LILRB1, HIF1A, SLC11A1, AQP9, UPP1, RAB13, FGL2,
CCL7, MS4A6A, PYCARD, FTH1, IL24, HLA-DQB2, RPS8, PSAP, CD82, TYROBP, FPR2, S100A9, GPNMB, HMOX1, CD48, RPL26, MARCO, RPS27, HLA-DRB3, LY86, SLC7A11, CYBB, LILRA4, RPLP1, KYNU,
GRN, CTSB, MXD1, RPS18, TNIP3, CCL4, LILRA6, LILRA2, PLAC8, CCL8, FOS, HLA-DQB1, CD44, PLP2, RPL39, SEC62, LILRB2, CD14, S100A10, CXCL3, FN1, CXCL2, SAMSN1, S100A8, CCL4L2,
CCL3L1, RPS14, RPL12, CXCL1, SLC3A2, PLAUR, MYL12B, H2AC19, HLA-DMB, HLA-DMA, RPS2, STAB1, ACSL1, NFXL1, PTMA, MS4A6E, MARCKS, LGALS1, SAMHD1, G0S2, FPR1

Gene set: PMC8010670-Table 5.XLSX-Monocyte LPS-Unnamed 0 IRF6
Study: PMC8010670
